# inositol phosphate metabolic process

Organism: Mus musculus
Source: Gene Ontology annotations
Aspect: biological process
Evidence codes: IEA electronic annotation; ISO sequence orthology; ISS sequence or structural similarity

The chemical reactions and pathways involving inositol phosphate, 1,2,3,4,5,6-cyclohexanehexol, with one or more phosphate groups attached.

Genes annotated directly (5):
- Plek (pleckstrin): involved in, IEA; ISO
- Galr2 (galanin receptor 2): involved in, ISO; IEA
- Inpp5a (inositol polyphosphate-5-phosphatase A): involved in, IEA; ISO
- Grk3 (G protein-coupled receptor kinase 3): involved in, ISO
- Ip6k2 (inositol hexaphosphate kinase 2): involved in, ISS; ISO

Further genes annotated to more specific terms (25):
Inppl1, Ip6k1, Ip6k3, Ipmk, Ippk, Itpk1, Itpka, Itpkb, Itpkc, Ntsr1, Nudt10, Nudt11, Nudt3, Nudt4, Plcb1, Plcb3, Plcg1, Plcg2, Ppip5k1, Ppip5k2, Ptafr, Pten, Scp2, Synj1, Synj2

Identifier: GO:0043647
Synonyms: inositol phosphate metabolism
Parent terms: is a organophosphate metabolic process; is a polyol metabolic process
Child terms with annotated genes: inositol trisphosphate metabolic process (11); inositol phosphate biosynthetic process (14); diphosphoinositol polyphosphate metabolic process (4); inositol phosphate catabolic process (7)
